Disease: muscular dystrophy-dystroglycanopathy type C12
Species: Rattus norvegicus
Database: Rat Genome Database disease ontology annotations
Description: A muscular dystrophy-dystroglycanopathy characterized by limb-girdle congenital muscular dystrophy and cognitive impairment that has material basis in homozygous or compound heterozygous mutation in the POMK gene on chromosome 8p11.21.
Identifier: DOID:0112381
Synonyms: LGMD due to POMK deficiency; Limb-girdle muscular dystrophy due to POMK deficiency; MDDGC12; MUSCULAR DYSTROPHY-DYSTROGLYCANOPATHY (LIMB-GIRDLE), TYPE C, 12; MUSCULAR DYSTROPHY-DYSTROGLYCANOPATHY, LIMB-GIRDLE, POMK-RELATED
Parent terms: is a autosomal recessive limb-girdle muscular dystrophy; is a muscular dystrophy-dystroglycanopathy
Evidence codes: ISO sequence orthology

Genes annotated directly (1):
- Pomk (protein-O-mannose kinase): ISO from OMIM; ISO from ClinVar PMID:17576681
